hsa-miR-4732-5p
Homo sapiens, Enrichr library TargetScan microRNA 2017

Set type: predicted targets of a microRNA
Resource: http://www.targetscan.org/

Genes (1679):
A1CF, AAK1, AASS, ABCB10, ABCC1, ABCC10, ABCC9, ABCF2, ABHD12B, ABHD14B, ABHD2, ABHD5, ABL1, ABTB2, ACACA, ACER3, ACP2, ACP3, ACSBG1, ACSL5, ACSL6, ACTMAP, ACTR1B, ACVR2B, ADAM12,
ADAM20, ADAM22, ADAMTS2, ADAP2, ADD2, ADGRE2, ADGRF2P, ADGRG5, ADIPOR2, AFF1, AFF3, AGA, AGO4, AHCTF1, AHCYL2, AHRR, AIF1L, AK5, AKAP11, AKAP7, AKT1S1, AKT2, ALCAM, ALDH1A2, ALDH8A1,
ALG1, ALKBH1, ALKBH4, ALKBH5, ALS2, ALS2CL, AMMECR1, AMPD2, AMZ1, ANGPTL2, ANK1, ANK3, ANKFY1, ANKH, ANKHD1, ANKRD17, ANKRD33, ANKRD34C, ANKRD36, ANKRD6, ANKZF1, ANO3, ANO6, ANP32A, ANTXR2,
ANXA7, AP3S2, AP4S1, AP5Z1, APBB2, APBB3, API5, APLNR, APLP2, APOA5, APOBEC3C, APOBEC3F, APOF, APOL6, APOOL, APPL1, AQP1, AQP4, AQP6, AQP7, ARG1, ARHGAP32, ARHGAP39, ARHGEF7, ARHGEF9,
ARIH1, ARK2N, ARL14, ARL2BP, ARMC1, ARMC6, ARNT2, ARPIN-AP3S2, ARRDC1-AS1, ARRDC5, ARSD, ARSI, ARSL, ARTN, ASAH2, ASAH2B, ASAP1, ASB1, ASF1B, ASTN2, ASXL1, ATG12, ATG13, ATG7, ATP11A,
ATP1A2, ATP1B4, ATP6V0D2, ATP6V0E1, ATP6V1B2, ATXN1L, ATXN7, ATXN7L1, ATXN7L3, AURKA, AZI2, B3GAT2, B3GNT4, BACH2, BBS9, BCAP29, BCAT1, BCCIP, BCL2L15, BCLAF1, BEST2, BIRC8, BLZF1, BMP1, BNIP5,
BORCS8, BPHL, BPIFA2, BPNT1, BPNT2, BRCC3, BRI3, BRIP1, BRWD1, BRWD3, BTG1, BTK, C10orf53, C10orf67, C11orf58, C11orf87, C12orf43, C14orf119, C15orf32, C17orf75, C18orf63, C19orf12, C1orf116, C1orf185, C1orf198,
C1orf52, C21orf58, C21orf91, C2orf68, C3orf70, C6orf132, C7, C8orf33, C8orf44-SGK3, C9, C9orf40, C9orf72, CA12, CABLES2, CACNA1C, CACNA1I, CACNG8, CADM3, CALML4, CAMSAP1, CAMSAP2, CAMTA1, CANX, CAPN8, CARINH,
CARM1, CASP14, CBFA2T2, CBL, CBLL1, CBX5, CC2D1B, CCDC125, CCDC126, CCDC186, CCDC191, CCDC40, CCDC73, CCDC82, CCL21, CCL3L1, CCL3L3, CCM2L, CCND2, CCNI2, CCNT2, CCNY, CCR2, CCSER1, CCT5,
CD1D, CD209, CD33, CD4, CD6, CD84, CDC14A, CDC16, CDC42SE2, CDC6, CDH23, CDH5, CDH6, CDHR1, CDK14, CDK18, CDK4, CDK5RAP3, CDK6, CDKL2, CDKN1A, CDR2, CDS1, CDV3, CELF5,
CELSR3, CEMIP, CEP126, CERT1, CFAP44, CFAP90, CFD, CFLAR, CGGBP1, CGN, CHIT1, CHML, CHMP4C, CHMP5, CHRNA10, CHST6, CIPC, CISD2, CKAP2, CLASP1, CLDN18, CLEC2B, CLMN, CLOCK, CLPX,
CLSPN, CLVS2, CLYBL, CMAS, CMBL, CNDP2, CNGA3, CNGB1, CNGB3, CNKSR3, CNN1, CNTF, CNTLN, CNTN1, CNTNAP2, COA5, COA8, COBLL1, COL23A1, COL4A3, COL8A2, COLEC10, COLQ, COMMD2, COPS2,
COPS6, CORO1C, CORO2A, CORO2B, COX10, COX15, COX19, CPSF6, CPSF7, CRB2, CRISPLD1, CRKL, CROT, CRTAP, CRX, CS, CSH2, CSMD2, CSMD3, CSNK1G1, CSPG4, CSRNP2, CSRNP3, CTBP2, CTNNA2,
CTNND2, CTXN2, CUL3, CXCL10, CXCL12, CXorf38, CYB5R5, CYBRD1, CYCS, CYP19A1, CYP1A1, CYP1A2, CYP20A1, CYP2J2, CYP2U1, CYP39A1, CYP3A43, DAAM2, DAPK3, DAZAP2, DBT, DCAF11, DCAF13, DCAF16, DCAF4L1,
DCAF7, DCDC1, DCLK1, DCLK3, DCP1A, DCX, DDHD1, DDHD2, DDX19A, DDX3X, DDX46, DDX5, DEDD, DELE1, DENND2C, DENND2D, DENND5B, DESI1, DESI2, DHDDS, DHFR, DHRS7B, DHX33, DIDO1, DIO3,
DIP2C, DIRC1, DISC1, DIXDC1, DNAAF9, DNAH5, DNAJB7, DNAL1, DNMT3A, DOK6, DOLPP1, DPP9, DPPA3, DPT, DPY19L2, DPYSL2, DRAM1, DRICH1, DSG3, DTNA, DUXA, DVL3, DYDC2, DYNLT1, EBLN2,
EDA2R, EDEM3, EDN3, EEF1E1, EFHC1, EFNB3, EFR3A, EGFL6, EGFL8, EGFLAM, EGFR, EGLN1, EHHADH, EIF2B2, EIF4B, EIF5AL1, ELK4, ELL, ELMOD2, ELOVL1, ELOVL5, EMCN, EMILIN3, ENHO, ENOSF1,
ENPP1, ENPP6, ENTPD1, EPB41L5, EPCIP, EPHA10, EPHA8, EPM2A, EPM2AIP1, EPOR, ERAP2, ERBB3, ERC1, ERC2, ERCC4, ERF, ERGIC1, ERI1, ETNK2, EVI5, EVI5L, EXOC3L2, EXOC4, EXOC7, EXTL2,
EYA4, F2RL3, FABP4, FAF2, FAHD1, FAM107B, FAM13A, FAM13B, FAM169A, FAM177A1, FAM184B, FAM20A, FAM219B, FAM222B, FAM234B, FAM86B1, FAM86C1P, FANCA, FAS, FAT3, FBXL14, FBXO10, FBXO28, FBXO32, FBXO33,
FBXO36, FBXO39, FBXO45, FBXO9, FCGBP, FCGR3A, FCGR3B, FCHO1, FCRL5, FECH, FGA, FGD4, FGF11, FGF2, FGF23, FGFBP1, FGFR1OP2, FLRT2, FMNL3, FMO2, FNBP1L, FNDC5, FOXN3, FOXP1, FOXP4,
FPGT, FRAS1, FREM2, FRMD4A, FRMD4B, FRMPD4, FUNDC2, FXN, FYCO1, FYRD1, FZD3, FZD5, GAB3, GABRA4, GABRB3, GALM, GALNT1, GALNT13, GALNT9, GANC, GARRE1, GAS7, GASK1B, GBP5, GCOM1,
GDAP1L1, GDF11, GDNF, GDPD4, GEMIN5, GEMIN7, GFI1, GFPT1, GGA3, GGCX, GIMAP4, GIN1, GINS1, GINS4, GIT2, GJA5, GJC3, GJD4, GK5, GLI3, GLIS3, GLYCTK, GNAO1, GNB1, GNG2,
GNL3L, GP5, GPD1L, GPR12, GPR143, GPR161, GPR82, GPRASP3, GPRIN1, GPSM3, GRHL2, GRIN2C, GRIP1, GRK3, GRM5, GRM6, GRSF1, GRTP1, GSG1, GSG1L, GSK3B, GSPT1, GSR, GSTM2, GSTM3,
GTF2H5, GTF2I, GXYLT1, GZF1, H2AZ2, H4C16, H4C4, H6PD, HACD3, HAP1, HBS1L, HCCS, HCFC2, HCN3, HDAC2, HDAC8, HDGF, HELZ, HEMGN, HEPACAM2, HEPH, HERC6, HES2, HIC2, HIF1AN,
HINFP, HLA-DOA, HMGCL, HMMR, HMOX2, HNMT, HNRNPC, HOMER1, HOXB9, HOXC6, HPCAL4, HPS5, HPSE, HSBP1L1, HSD11B2, HSD17B1, HSD17B12, HSD17B7, HSDL1, HSP90AA1, HSPA1L, HSPB6, HSPH1, HTR2A, HTR5A,
HYDIN, IBA57, ICE2, ICMT, IDE, IDO2, IFT38, IGF2BP1, IKZF1, IL12B, IL13RA1, IL18BP, IL20RB, IL21R, IL27, IL36B, IL6R, ILDR1, INO80D, INPP5B, INPP5F, INSL6, IP6K3, IQSEC1, IQSEC3,
IRAK3, IRF1, IRF2, IRGQ, IRS1, ISG20L2, ITCH, ITGA2, ITGB3, ITGB8, ITIH3, IVL, JMY, JOSD1, JRK, KANK2, KASH5, KAT2B, KATNB1, KAZN, KBTBD13, KBTBD6, KBTBD8, KCNA3, KCNA7,
KCNE1, KCNJ11, KCNJ13, KCNJ5-AS1, KCNK3, KCNN3, KCNS1, KCP, KDM1B, KDM2A, KHNYN, KIAA0040, KIAA0408, KIAA0930, KIAA1143, KIAA1549, KICS2, KIF13A, KIF1C, KIF21A, KIF3A, KIF3C, KIF5C, KIRREL3, KLB,
KLC2, KLF17, KLHDC7A, KLHDC8B, KLHL13, KLHL21, KLHL23, KLHL24, KLHL25, KLHL26, KLHL29, KLHL31, KLHL42, KLK2, KLLN, KMO, KNCN, KPNA1, KRABD4, KRABD5, KRI1, KRIT1, KRT23, KRTAP9-2, KRTAP9-3,
KRTAP9-8, KSR2, L1CAM, L2HGDH, LAMA5, LAMC1, LAMP2, LARP1, LASP1, LCOR, LCORL, LDB1, LDHAL6A, LDLR, LDLRAD3, LDLRAD4, LEPR, LGALS8, LGR4, LHX6, LILRB1, LIMS1, LIN52, LINC00598, LINC02915,
LLGL2, LLPH, LNX1, LONP2, LONRF1, LOXL1, LOXL4, LPAR5, LPIN2, LPP, LPXN, LRATD1, LRP10, LRRC18, LRRC2, LRRC34, LRRC55, LRRC58, LRRFIP1, LRRIQ3, LRRTM3, LRTM2, LRTOMT, LSAMP, LSM14A,
LUC7L3, LY6D, LY86, LYLDT1, LYRM2, LYRM7, LZTS1, LZTS3, M1AP, MACC1, MACF1, MAFF, MAK16, MALT1, MAMLD1, MAN1C1, MANEA, MAP1B, MAP2K7, MAP3K21, MAP3K8, MAP6D1, MAP9, MAPDA, MAPK10,
MAPK1IP1L, MAPK4, MAPK8IP3, MAPKAPK2, MARCHF1, MARF1, MASP1, MAVS, MAX, MBD1, MBD3, MBP, MBTD1, MCC, MCL1, MCOLN2, MCPH1, MCTP1, MCTS1, MCUR1, MDGA2, MEAK7, MECR, MED20, MEGF10,
MEGF11, METAP2, METTL6, METTL9, MEX3A, MFAP3, MFSD1, MFSD8, MGAT5B, MGP, MGST3, MIA3, MIB1, MICA, MICAL3, MICALL1, MICB, MID2, MIEF1, MIGA1, MINAR1, MIPEP, MIS18A, MLLT1, MLPH,
MLXIP, MMP15, MMP2, MOB1B, MOB3B, MOB3C, MOCS1, MPC2, MPPE1, MPPED2, MRAP2, MRE11, MREG, MRI1, MROH9, MRPL22, MRPL35, MRPS14, MRPS16, MRPS18B, MRPS25, MRTO4, MSC, MSRB3, MTAP,
MTARC1, MTCL3, MTDH, MTMR12, MTPN, MTR, MUC13, MUC20, MVB12B, MYBL1, MYCL, MYD88, MYLK3, MYO18B, MYO1B, MYO1D, MYO5B, MYO5C, MYOZ3, N4BP2, NAA30, NAA38, NACC2, NAGS, NANOS1,
NAPEPLD, NATD1, NAV1, NBPF15, NCBP2, NCMAP, NDE1, NDP, NDRG4, NDUFA10, NDUFC2, NEBL, NEDD9, NETO1, NEXMIF, NFAT5, NFATC2IP, NFIB, NFS1, NFYA, NFYB, NGFR, NHLH1, NHLRC4, NIPAL1,
NIT1, NKAIN2, NKD1, NKX3-1, NLGN4Y, NLN, NLRC3, NLRP7, NNAT, NOL12, NOL9, NOTCH1, NPAS3, NPAS4, NPR3, NPTX1, NR1H4, NR2C1, NR3C2, NRAS, NRG4, NRXN3, NSD2, NSD3, NSL1,
NSUN7, NT5C2, NTM, NUAK1, NUBP1, NUBPL, NUCKS1, NUDT16, NUFIP2, NUP50, NUP98, NUSAP1, NUTM2D, NUTM2G, NXPE3, NYNRIN, OAF, OASL, OCRL, OCSTAMP, OLA1, OPA3, OPCML, OPHN1, OPRD1,
OPRK1, OR2C1, ORAI2, OSBPL5, OSCAR, OSMR, OTUD6A, OTUD7B, OTULINL, OXGR1, P2RX7, P4HB, PABPC4L, PABPC5, PACC1, PAFAH2, PAG1, PAGR1, PAIP2B, PAK1, PALM, PALS1, PANK1, PAPOLG, PAPPA,
PARD6B, PARM1, PARP9, PCBP2, PCBP3, PCDH17, PCDH9, PCDHA9, PCDHB9, PCGF5, PCLAF, PCYOX1, PDE10A, PDE12, PDE4D, PDE5A, PDE6A, PDE6H, PDHA1, PDIA3, PDIA6, PDK4, PDP2, PEAR1, PFKFB2,
PFKL, PFN2, PGAM5, PGAP3, PGPEP1, PGR, PGS1, PHACTR2, PHF19, PHF20, PHF24, PHKA1, PHLPP2, PI4KB, PIF1, PIGA, PIGG, PIGR, PIK3C2A, PIP4K2C, PITPNM3, PKD2, PKHD1, PKN2, PKNOX1,
PLAG1, PLAT, PLCL1, PLD1, PLEKHA8, PLEKHB1, PLEKHG2, PLEKHG5, PLEKHM1, PLEKHS1, PLPBP, PLPP6, PML, PNMA8A, POC5, POGLUT3, POLDIP3, POLH, POLR1F, POLR1H, POLR2E, POLR2L, POLR3A, POM121L12, POP1,
POPDC1, POTEM, PPARA, PPARD, PPAT, PPCDC, PPFIA1, PPFIA4, PPIA, PPM1E, PPP1R12B, PPP2R3A, PPP2R5B, PPP6C, PRB3, PRDM1, PRIMA1, PRKAR2B, PRKCB, PRKCG, PRKG2, PRKX, PRLHR, PRLR, PROX1,
PRPF40A, PRR11, PRR34, PRRC1, PRRG4, PRSS23, PRXL2B, PSD3, PSMA5, PSMB2, PSMC2, PTCH1, PTCRA, PTGER3, PTPN11, PTPN14, PTPN3, PTPRB, PTPRN2, PTPRO, PTPRT, PTX3, PUM2, PVR, QNG1,
QRSL1, QSER1, RAB11FIP1, RAB27B, RAB2A, RAB31, RAB35, RAB39B, RAB3B, RAB3GAP2, RAD50, RAD51, RALYL, RANBP17, RAPGEF2, RAPGEF6, RASSF1, RASSF8, RAVER2, RBBP9, RBFA, RBM14, RBM7, RCBTB1, REG4,
RELCH, RELL2, RELT, RET, RFPL1, RFPL2, RFT1, RFX5, RFXAP, RGS18, RHBDD1, RHOBTB2, RHOH, RHOT2, RIC3, RIGI, RILPL1, RIMS3, RLIM, RNASEH2A, RNF122, RNF149, RNF150, RNF157, RNF20,
RNF40, RNLS, RORA, RPE65, RPH3A, RPL27A, RPRD1A, RPS6KA2, RRP15, RRP8, RSL1D1, RTF1, RTL4, RTL9, RTN4RL1, RTTN, RUBCN, RXRA, S100A7A, S100Z, SACK1E, SAMD12, SAMD4A, SAP130, SAPCD2,
SAV1, SBSPON, SCAMP5, SCD, SCD5, SCLY, SCML4, SCN4B, SCN7A, SCNN1A, SCO1, SCRN1, SCRT1, SDCBP2, SDR39U1, SEC14L5, SEC22A, SEC22C, SEC24A, SEC62, SECISBP2L, SEL1L3, SELENOV, SEMA3D, SEMA3E,
SEMA4F, SEMA5A, SEPTIN11, SEPTIN14, SERPINB7, SERPINB8, SERTM1, SETD2, SETDB2, SEZ6L2, SF3A1, SF3B3, SFMBT1, SGCD, SGIP1, SGK3, SH2B3, SH2D3A, SH3BGRL, SH3BP2, SH3TC2, SHC3, SHISA4, SHISA9, SHOC2,
SHROOM3, SHROOM4, SI, SIGLEC10, SIKE1, SIRAL1, SIRT5, SIX4, SLC10A2, SLC10A4, SLC11A2, SLC12A6, SLC16A12, SLC18B1, SLC20A2, SLC24A2, SLC24A4, SLC25A15, SLC25A40, SLC26A2, SLC2A11, SLC2A12, SLC2A14, SLC2A3, SLC2A4,
SLC30A10, SLC30A4, SLC30A9, SLC35F2, SLC36A3, SLC37A2, SLC38A2, SLC39A14, SLC39A3, SLC39A9, SLC47A2, SLC49A4, SLC4A8, SLC51A, SLC5A3, SLC5A7, SLC66A1LP, SLC6A20, SLC6A6, SLC7A1, SLC7A11, SLC7A2, SLC8A3, SLC9B1, SLCO5A1,
SLFN11, SLFN13, SLFN5, SMAD2, SMAD5, SMAGP, SMARCA5, SMCO1, SMCO3, SMG1, SMUG1, SMYD1, SNTB1, SNX1, SNX11, SNX4, SOCS5, SOCS6, SOS1, SOX11, SOX12, SOX17, SP1, SP2, SP7,
SPIC, SPIN3, SPN, SPOCK1, SPOPL, SPRED2, SPRY4, SPRYD4, SPRYD7, SPTB, SPTBN1, SPTLC2, SRCAP, SRD5A1, SRD5A3, SRGAP1, SRGAP2, SRGAP3, SRP72, SRPK2, SRPRA, SRSF1, SRSF12, SRSF8, SRSF9,
SSR1, ST3GAL1, ST3GAL6, ST6GALNAC3, ST8SIA3, ST8SIA4, STAM2, STAMBP, STARD3NL, STARD9, STEAP4, STEEP1, STK17A, STK26, STK36, STK4, STMN1, STN1, STON1, STPG1, STRC, STS, STX16, STX1B, STX3,
STX6, STXBP4, STYK1, SUFU, SULT1A3, SULT1A4, SUV39H1, SV2B, SVEP1, SYNC, SYT15, SYT9, TAB3, TACC1, TAF1A, TAF9B, TAPT1, TARS3, TBC1D30, TBCD, TBCK, TBX19, TCAF1, TCEANC2, TCF24,
TCL1A, TCN1, TCP10L, TEC, TECRL, TEF, TENM4, TENT5A, TERT, TET1, TET2, TEX56P, TFCP2, TFDP2, TFG, TGFA, TGFB3, TGFBR3, TGM2, TGOLN2, THAP2, THBD, THBS2, THEM4, THPO,
THSD4, THUMPD1, TINF2, TIPE1, TJP2, TK2, TKFC, TKTL2, TLCD2, TLE4, TLE5, TLL1, TM2D2, TM4SF4, TM7SF3, TM9SF3, TM9SF4, TMBIM6, TMED10, TMED5, TMEM129, TMEM132E, TMEM132E-DT, TMEM135, TMEM144,
TMEM170B, TMEM181, TMEM184A, TMEM213, TMEM215, TMEM231, TMEM236, TMEM237, TMEM245, TMEM25, TMEM254, TMEM35A, TMEM38B, TMEM40, TMEM43, TMEM45B, TMEM50A, TMEM67, TMEM68, TMEM91, TMPRSS11B, TMT1B, TNFAIP2, TNFAIP3, TNFSF14,
TNIP2, TNKS, TNS4, TOB2, TOM1L1, TOR1AIP2, TOX, TOX4, TP53I11, TPM3, TRAF1, TRAF3, TRAF4, TRAM1, TRAPPC10, TRHDE, TRIM22, TRIM37, TRIM45, TRIM56, TRIM58, TRIM6, TRIM73, TRIM74, TRIOBP,
TRNAU1AP, TRPS1, TSC22D1, TSEN34, TSHZ1, TSHZ2, TSKU, TSPAN1, TSPAN13, TSPAN18, TSPAN3, TSPYL5, TTBK1, TTC17, TTC23L, TTC5, TTN, TUB, TUBB, TULP4, TXLNG, TXNDC16, TXNDC5, TXNIP, U2SURP,
UACA, UBASH3B, UBE2D2, UBE2D4, UBE2G1, UBE2H, UBE2Q2, UBE2QL1, UBE2R2, UBE2W, UBE3B, UBE3C, UBE4A, UBR7, UBXN2B, UCK2, UGDH, UGGT1, UGT2A3, UHMK1, UNC5C, UNC5D, UNG, UPK1B, UPRT,
UQCRB, UQCRQ, USB1, USP40, USP49, UTP15, VAMP4, VAMP8, VANGL1, VAPA, VASH1, VAV2, VCF2, VEPH1, VEZF1, VPS13A, VPS26A, VPS53, VSTM4, VSX2, WASF3, WASHC4, WASL, WDFY1, WDR26,
WDR31, WDR33, WDR36, WDR45B, WDR91, WFDC13, WNK3, XAF1, XIAP, XKR8, XPR1, YWHAG, YWHAZ, ZBTB21, ZBTB24, ZBTB4, ZC3H12B, ZC3H14, ZC3HAV1, ZC4H2, ZCCHC8, ZDHHC3, ZDHHC8, ZEB1, ZFAND4,
ZFP30, ZFP42, ZFP91, ZFR2, ZFYVE19, ZIC3, ZKSCAN5, ZMAT3, ZMAT4, ZMYM5, ZMYND19, ZNF117, ZNF12, ZNF135, ZNF138, ZNF185, ZNF208, ZNF250, ZNF251, ZNF264, ZNF280D, ZNF285, ZNF286A, ZNF286B, ZNF320,
ZNF337, ZNF345, ZNF347, ZNF365, ZNF366, ZNF37A, ZNF397, ZNF420, ZNF425, ZNF430, ZNF431, ZNF470, ZNF493, ZNF506, ZNF507, ZNF517, ZNF518A, ZNF519, ZNF526, ZNF527, ZNF555, ZNF561, ZNF562, ZNF563, ZNF577,
ZNF587, ZNF592, ZNF606, ZNF609, ZNF621, ZNF626, ZNF652, ZNF672, ZNF674, ZNF676, ZNF678, ZNF680, ZNF695, ZNF696, ZNF701, ZNF704, ZNF714, ZNF716, ZNF718, ZNF737, ZNF74, ZNF766, ZNF782, ZNF792, ZNF823,
ZNF829, ZNF90, ZNF91, ZPBP2
